microRNA set: FAM13B
Species: Homo sapiens
Database: miEAA, miRTarBase mature

microRNAs (27):
hsa-miR-532-3p, hsa-miR-150-5p, hsa-miR-579-3p, hsa-miR-6792-3p, hsa-miR-218-5p, hsa-miR-222-5p, hsa-miR-2052, hsa-miR-190a-5p, hsa-miR-373-3p, hsa-miR-136-5p, hsa-miR-6749-3p, hsa-miR-4691-5p, hsa-miR-6830-5p, hsa-miR-19b-2-5p, hsa-miR-19b-1-5p, hsa-miR-550b-3p, hsa-miR-190b-5p, hsa-miR-670-3p, hsa-miR-4659a-3p, hsa-miR-4713-5p, hsa-miR-545-5p, hsa-miR-1238-3p, hsa-miR-664b-3p, hsa-miR-19a-5p, hsa-miR-6875-3p,
hsa-miR-4659b-3p, hsa-miR-2116-3p
